anterograde
Homo sapiens, Harmonizome dataset GeneRIF Biological Term Annotations

Set type: biological term
Association: gene-biological term associations from literature-supported statements describing functions of genes
Measurement: association by literature curation

Genes (33):
ADRB2 ARFRP1 ARL1 ARL13B BST2 CDK5 CHRM3 DNM1L GDNF GRIA1 HSPB1 HTT KIF5C LMAN1 LRRK2 MAPK8IP3 MAPT MON1A NF2 NPY2R RAB1A RAB2A RAB31 RAB6A SEC16A
SGPP1 SURF4 TALDO1 TBC1D20 TRAK2 TRIP11 VAPB WNK4
